Organism: Gallus gallus
Source: Gene Ontology annotations
Aspect: molecular function
Evidence codes: IEA electronic annotation

Genes annotated directly (1):
- EP300 (E1A binding protein p300): enables, IEA

GO term: histone isonicotinyltransferase activity
Catalysis of the reaction: isonicotinyl-CoA + histone = coA + N(6)-isonicotinyl-histone.
Identifier: GO:0140230
Parent terms: is a histone modifying activity
